Organism: Homo sapiens
Source: Enrichr library Enrichr Submissions TF-Gene Coocurrence
Set type: genes that most often occur with a transcription factor in gene lists submitted by users
Resource: http://amp.pharm.mssm.edu/Enrichr

Genes (299):
ABCB1, ACTB, ADAM8, ADAMTSL4, ADM, AGRN, AHNAK, ALDOA, ANGPTL4, ANPEP, APOE, APRT, ASNS, ATF3, ATP1B1, AURKB, BAIAP2, BBC3, BCL3, BCL6, BHLHE40, BTG1, BTG2, C12orf57, C3,
CA2, CACNA1A, CAMK2N1, CASZ1, CBX4, CCN1, CCN2, CCND1, CD14, CD44, CD74, CD82, CDC42EP2, CDC42EP5, CDKN1A, CEBPA, CEBPB, CEBPD, CELSR1, CHAC1, CHD6, CIRBP, CITED2, CKB, COLEC11,
COQ8A, CRIP2, CSRNP1, CSTB, CTDSP2, CXCL10, CXCR4, DBP, DDIT3, DDIT4, DDOST, DDR2, DGAT2, DHRS3, DLC1, DNPEP, DPP7, DPYSL2, DUSP1, DUSP4, DUSP5, DUSP6, DUSP8, EDN1, EFNA2,
EGR1, EHD1, EIF4EBP1, EPRS1, EPS8L1, EPS8L2, ERRFI1, ETS2, FADS1, FAM43A, FANCA, FASN, FBXO32, FCGRT, FGFR1, FLNB, FMO4, FOS, FOSL2, FSCN1, FZD9, GADD45A, GADD45B, GADD45G, GAMT,
GAPDH, GDF15, GLUL, GPC1, GPRC5C, GPT2, GRN, GSN, H1-2, HECA, HES1, HES6, HEXIM1, HHAT, HIC1, HMOX1, HOOK1, HOOK2, HSPA2, HSPA8, HSPB1, HYAL1, ID1, ID2, ID3,
IDUA, IER2, IER3, IER5, IFITM3, INSIG1, IRF1, IRF2BP2, IRF7, IRS2, ISG15, ISG20, ITM2C, JUN, JUNB, JUND, JUP, KDM6B, KHSRP, KIFC2, KLF2, KLF4, KLF6, KLF9, KRT18,
LAMA5, LCN2, LDHA, LDLR, LENG8, LFNG, LGALS3, LGALS3BP, LMNA, LOXL2, LPAR1, LRIG1, LY6E, MAFB, MAP2K3, MAP3K6, MARCKSL1, MELTF, MKNK2, MLF2, MMP14, MMP15, MRPL41, MRPS12, MRTFA,
MT2A, MVP, MXD4, MXI1, MYADM, MYC, NAPSA, NCOA3, NDRG1, NEURL1, NFKB2, NFKBIA, NFKBIZ, NOL6, NOTCH1, NPDC1, NPPC, NR4A1, NR4A2, NUPR1, OPLAH, ORAI3, OSGIN1, PDPK1, PER1,
PFKFB3, PFKP, PGF, PHLDA1, PIGQ, PIGU, PIK3IP1, PIM1, PIM3, PKM, PKN1, PLAUR, PLEC, PLEKHG2, PLK3, PNRC1, POLD4, POLR1G, POR, PPP1R15A, PRG2, PRKCSH, PRNP, PSMA7, PSMB10,
PTP4A3, PXDN, RABAC1, RASD1, RELB, RETREG1, RGS16, RGS2, RHOB, RRM2, S100A6, SBNO2, SERPINB8, SERTAD1, SESN2, SFN, SGK1, SGK3, SIX5, SLC16A3, SLC25A10, SLC27A1, SLC2A1, SLC3A2, SLC43A2,
SLC45A3, SLC7A11, SLC7A5, SMAD7, SMIM29, SOAT2, SOCS2, SOCS3, SOX4, SQSTM1, SREBF1, SRXN1, ST3GAL1, STAT3, TAPBP, TCIRG1, TCP11L2, TENT5C, TGIF1, TGM2, THBS1, TINAGL1, TM7SF2, TNFAIP2, TNFAIP3,
TNFRSF12A, TOB1, TRAF3, TRIB1, TRIB3, TRPM2, TSC22D1, TSC22D3, TUBA4A, TUBB2A, TUBB4B, TXNIP, UBALD1, UBC, UNC5B, UPP1, VEGFA, VIM, VSIG2, YPEL3, ZC3H12A, ZFP36, ZFP36L1, ZFPM1

Gene set: LENG9
